GO term: ubiquinone metabolic process
Species: Mus musculus
Database: Gene Ontology annotations
Description: The chemical reactions and pathways involving ubiquinone, a lipid-soluble electron-transporting coenzyme.
Identifier: GO:0006743
Synonyms: coenzyme Q metabolic process; coenzyme Q metabolism; ubiquinone metabolism
Parent terms: is a quinone metabolic process
Child terms with annotated genes: ubiquinone biosynthetic process (16)
Aspect: biological process
Evidence codes: IEA electronic annotation; ISO sequence orthology; ISS sequence or structural similarity

Genes annotated directly (3):
- Aifm2 (apoptosis-inducing factor, mitochondrion-associated 2): involved in, IEA; ISO
- Hmgcr (3-hydroxy-3-methylglutaryl-Coenzyme A reductase): involved in, ISO
- Nqo1 (NAD(P)H dehydrogenase, quinone 1): involved in, ISS; IEA; ISO

Further genes annotated to more specific terms (16):
- Coq2 (coenzyme Q2 4-hydroxybenzoate polyprenyltransferase)
- Coq3 (coenzyme Q3 methyltransferase)
- Coq4 (coenzyme Q4)
- Coq5 (coenzyme Q5 methyltransferase)
- Coq6 (coenzyme Q6 monooxygenase)
- Coq7 (demethyl-Q 7)
- Coq8a (coenzyme Q8A)
- Coq8b (coenzyme Q8B)
- Coq9 (coenzyme Q9)
- Fdx2 (ferredoxin 2)
- Fdxr (ferredoxin reductase)
- Ndufa9 (NADH:ubiquinone oxidoreductase subunit A9)
- Pdss1 (prenyl (solanesyl) diphosphate synthase, subunit 1)
- Pdss2 (prenyl (solanesyl) diphosphate synthase, subunit 2)
- Rtn4ip1 (reticulon 4 interacting protein 1)
- Ubiad1 (UbiA prenyltransferase domain containing 1)
